# bilirubin conjugation

Organism: Mus musculus
Source: Gene Ontology annotations
Aspect: biological process
Evidence codes: IEA electronic annotation; IMP mutant phenotype; ISO sequence orthology

The chemical reactions and pathways resulting in the formation of bilirubin monoglucuronide or bilirubin diglucuronide, water-soluble derivatives of bilirubin.

Genes annotated directly (2):
- Slco1b2 (solute carrier organic anion transporter family, member 1b2): acts upstream of or within, IMP PMID:18296417
- Ugt1a1 (UDP glucuronosyltransferase 1 family, polypeptide A1): acts upstream of or within, IMP PMID:33961837 | involved in, IEA; ISO

Identifier: GO:0006789
Parent terms: is a porphyrin-containing compound catabolic process
